# Srf (serum response factor)

Organism: Mus musculus
Source: RegNetwork

Targets (1156):
mmu-miR-203-3p Mir5106 mmu-miR-370-5p Tasor Hacd3 A730020M07Rik Cacng6 mmu-miR-3074-2-3p Vps52 Duoxa2 Gadd45g mmu-miR-466f-5p Pcgf2 Hes6 mmu-miR-6392-5p Arhgef1 Mir21a Clspn Pcdha6 Gm826 mmu-miR-296-3p Mir5129 Pdcd11 Or3a4 Lrguk
Hsd17b8 Pisd mmu-miR-679-5p Hoxb9 mmu-miR-195a-3p Shoc2 Mir9-2hg Dgkz mmu-miR-701-5p E230016M11Rik mmu-miR-764-5p Lonrf1 mmu-miR-465b-3p Pnkp mmu-miR-344h-5p Rnasel Tlx1 Il4 Mir146b Prr22 Srfbp1 Neurod1 Mir5124a Kmt2b Flot1
Nmu mmu-miR-125a-3p Vps18 Or9a7 Ctnnb1 Ugt1a2 Mir299a Hspa12a mmu-miR-384-5p Nt5c2 mmu-miR-375-3p mmu-miR-582-3p Podn Diaph1 mmu-miR-3080-5p mmu-miR-302a-5p Trdn Cd248 mmu-miR-22-5p Mpdu1 Cimap1a Or4b1 Gm6297 mmu-miR-365-3p Hyal3
mmu-miR-5129-5p 4930543E12Rik Atg101 4930548J01Rik mmu-miR-3077-5p Pagr1a Pln Zic3 Fam98c Obscn mmu-miR-382-5p mmu-miR-3544-5p Or51a5 mmu-miR-5620-5p Mhrt Map1a Mrgprf Tbpl1 mmu-miR-467c-3p Nt5dc2 mmu-miR-153-3p Asb2 Mir5128 Sytl3 mmu-miR-3081-3p
Mtf1 Rbm14 Trmt6 Fkbpl Mir2861 Mir31 mmu-miR-3106-3p Aspa Sstr2 Gbx2 mmu-miR-219-5p Cfl1 Rtn1 Mir5119 Stra6l mmu-miR-497-5p 1600019K03Rik Mir219a-1 Hoxc13 Sowahd Or2a14 Fst mmu-miR-1224-5p mmu-miR-140-5p mmu-miR-674-3p
Mir28c Nfatc1 mmu-let-7f-5p Myl3 Map2k3os mmu-miR-1b-3p Cbx3 mmu-miR-1249-5p mmu-miR-191-5p Ets2 Man1a2 Il17b Or4x6 mmu-miR-294-3p mmu-miR-292-5p Mir1193 Smarca4 mmu-miR-203-5p Mir219a-2 Elavl4 mmu-miR-544-3p mmu-miR-764-3p Scn3b mmu-miR-34c-5p Cnr1
Clptm1l mmu-miR-295-3p Rad18 Lyrm1 mmu-miR-669a-3p Myocd mmu-miR-133a-5p Gsn Astl mmu-miR-296-5p Mir1894 Gm3086 Mir298 Mir496b mmu-miR-32-5p Mir6408 mmu-miR-16-5p mmu-miR-107-3p Calhm4 mmu-miR-1964-5p Mir343 Fam171a2 Mir22 Mcf2l Tagln
Mylpf Mir1963 Amn mmu-miR-582-5p H2bc18 mmu-miR-375-5p mmu-miR-381-3p Id4 mmu-miR-290-5p 4930509E16Rik Chd8 Lppos Irx4 mmu-miR-30a-5p Cftr Dhh mmu-miR-494-3p Rps26 mmu-miR-465a-5p Tnnc1 Arpp21 mmu-miR-544-5p Slx1b Ltbp4 Irf2bpl
Arc mmu-miR-684 Erfe Acaa2 Pnma1 mmu-miR-125a-5p Pkmyt1 Cfap61 Sstr4 Mir762 Immp2l mmu-miR-155-3p mmu-miR-380-5p Tmem28 Arsg Fiz1 mmu-miR-376a-3p BC031781 Gpr158 Pacrg mmu-miR-1249-3p Msx2 Plac1 Or52e3 Cmklr2
Mir26b Myh9 Kalrn Hsd17b7 Epc1 Mir296 mmu-miR-668-5p Surf2 Tmod1 AI597479 Rbm48 Fxn Mrps21 mmu-miR-425-5p Fmr1 Ost4 Mir6541 mmu-miR-323-5p Med16 1700125G22Rik mmu-miR-466b-5p Actbl2 mmu-miR-654-5p mmu-miR-654-3p 1700066M21Rik
Mir6420 G6b mmu-let-7a-1-3p Ccdc24 Actr8 Fgf8 Ankrd2 Mir6417 Pitpna Ahsa2 Rab27a Evx2 Actb 9530026F06Rik Atf6 Hmx3 Creg1 Mir6239 Itih2 mmu-miR-214-3p mmu-miR-1197-3p mmu-miR-871-3p mmu-miR-669a-5p mmu-miR-495-5p Aste1
Mir1224 Or10q1 Cbln1 mmu-miR-302c-5p mmu-miR-292-3p Mir451a mmu-miR-497-3p Tmem106c mmu-miR-192-5p Or2b2 mmu-miR-219-2-3p Mcl1 Mir6386 Mir133a-1 Lrp4 Hoxd11 Msh3 mmu-miR-15b-3p Pcdha11 Adissp Pdc Dlx1as Disp1 Snord96a Sars2
Rbm42 mmu-miR-532-3p mmu-miR-381-5p Ring1 Arhgap1 Rxrg Prm1 Msx1 Esd Ptger4 Gabre Ugt1a5 Aff1 Ocstamp Kcnh2 mmu-miR-380-3p Prickle2 E330013P04Rik Ubl4a Egr3 Mir6397 mmu-miR-3083-5p mmu-miR-468-5p Mir199a-2 mmu-miR-365-2-5p
Apobr Naa20 C77370 Myl9 mmu-miR-129-2-3p Gem Med25 Mir494 2610316D01Rik mmu-miR-3058-3p BC024978 Hr Mss51 Ogg1 Prrx1 Ppp4c Neu1 D330050I16Rik Fech mmu-miR-3067-3p mmu-miR-758-5p mmu-miR-291b-5p Syngr4 Meaf6 mmu-miR-29a-5p
Asl mmu-miR-1948-5p Snord95 mmu-miR-3069-5p mmu-miR-1197-5p mmu-miR-135a-1-3p Kcnip1 Wnt5a mmu-miR-9-3p Ptk2b Snora15 Ehbp1 Nol9 A830052D11Rik mmu-miR-671-5p Or13c7e mmu-miR-290-3p mmu-miR-5622-5p mmu-miR-1b-5p Dnajc5 mmu-miR-5625-3p mmu-miR-295-5p mmu-miR-3087-5p mmu-miR-140-3p mmu-miR-34c-3p
Gtf2i mmu-miR-300-3p Mir1906-1 mmu-miR-539-3p Cadm1 Ncor2 mmu-miR-3100-3p Psca mmu-miR-22-3p Nkrf Elk4 mmu-miR-181a-2-3p Anapc15 Oxct2b mmu-miR-532-5p Tmem151b mmu-miR-3058-5p 4930529L06Rik mmu-miR-485-3p Or2a56 mmu-miR-3066-3p Gps2 mmu-miR-329-5p Mier3 Snora26
Hoxa9 Pcdha2 Cited1 mmu-miR-291a-3p Pus7l mmu-miR-466o-3p mmu-miR-196b-3p mmu-miR-26b-3p mmu-miR-99b-3p Arhgap31 mmu-miR-693-5p S100a5 Junb Akirin2 Klhl31 Fen1 Dlgap4 Mir6404 mmu-miR-329-3p Oaf Myog mmu-miR-34b-3p Mir5097 Plpp3 Akap12
Igsf1 Col2a1 Nrn1l Mir698 Tada3 Snord69 Emc3 Jdp2 Ggn Prg3 Ssh3 Zeb2 mmu-miR-674-5p Enah Myh11 Pdlim5 Klhl14 mmu-miR-346-3p 4930429B21Rik Actg2 Flna Myl12a Myo1e Prim2 Catsper1
Ccdc82 Cnst Klhl33 Nfe2l2 Ppfia4 Adam12 mmu-miR-466o-5p mmu-miR-31-5p mmu-miR-29a-3p Mir882 Amacr mmu-miR-199a-5p mmu-miR-411-3p mmu-miR-376c-3p Pank4 Wsb1 Mir6409 mmu-miR-551b-5p Mir705 mmu-miR-148b-5p Mir365-2 mmu-miR-367-5p Or5bh3 Mir599 Mir6396
Asb1 Vps26c mmu-miR-135a-5p mmu-miR-26b-5p Rnd3 Rgs2 Meis1 Krtcap2 Lrp2 Tbx22 mmu-miR-466f-3p mmu-miR-302b-5p Bzw2 Mir145b Gas6 mmu-miR-302a-3p Mir1938 Dnajb13 mmu-miR-543-3p Rusc1 Sall1 Smad7 Tbp mmu-miR-299a-5p mmu-miR-468-3p
Rtn4 Mir466q Cacna2d3 Mir703 Mir707 mmu-miR-344-3p Lrtm1 Actrt3 Gnrhr Mir6373 mmu-miR-6392-3p 1700013G24Rik mmu-miR-3106-5p Cep350 mmu-miR-551b-3p Cyp39a1 Capn13 mmu-miR-3081-5p Or10d3 Myh6 mmu-miR-666-5p Mark4 Dusp2 Mir6372 Hsd11b1
Egr2 Pax6 Pcdha5 mmu-miR-188-3p Bptf Pcdh12 Gm17066 Inpp5b Mir1936 Gpt Vars2 mmu-miR-302c-3p mmu-miR-3107-5p 4930563E18Rik Gdpd3 mmu-miR-216a-5p C630028M04Rik Ephb1 Mir3473e Tyw5 mmu-miR-367-3p Crip1 Lrrc41 Mir5120 Il18bp
Or1aa2 Kctd11 Ehmt2 Eps15 mmu-miR-490-3p Mpl mmu-miR-693-3p Myo1b Spryd7 Syncrip mmu-miR-671-3p BC024386 Rab31 Hsd11b2 mmu-miR-3080-3p mmu-miR-101b-5p 4930533B01Rik Spmip8 Prm2 mmu-miR-467a-3p Traf7 Nnat Or13a1 Ogn mmu-miR-871-5p
mmu-let-7d-3p Timp3 mmu-miR-3100-5p Mir1197 Slc8a2 Vil1 mmu-miR-146b-3p 9130019P16Rik C1qtnf7 4930542D17Rik mmu-miR-291a-5p Borcs8 Mylk Polr2c Mir378c Syce2 Myadm Stkld1 AI463170 mmu-miR-1a-2-5p Mir6366 mmu-miR-879-5p mmu-miR-701-3p mmu-miR-299a-3p Particl
mmu-miR-3544-3p Mir323 Mid1 mmu-miR-293-5p Mpped2 mmu-miR-1935 mmu-miR-9-5p 1700056E22Rik Cnga3 Armh3 mmu-miR-129-5p Slc25a4 Ceacam16 Kif1b mmu-miR-199a-3p 9630013A20Rik 4930473A02Rik mmu-miR-370-3p mmu-miR-666-3p Nle1 mmu-miR-3104-3p Ccdc69 Fem1b Prdm1 mmu-miR-6540-3p
Ccn1 Gpr137 mmu-miR-1964-3p Elk1 Eri3 Mettl6 mmu-miR-182-3p Evx1os mmu-miR-879-3p Ctdsp1 6030443J06Rik Mir6340 Satb1 mmu-miR-29b-1-5p mmu-miR-1934-5p 4930558K02Rik mmu-miR-1193-5p Prelp Snora2b Gpx1 mmu-miR-1193-3p Lrrc74b mmu-miR-214-5p Mir191 Cuedc1
Or2a51 Slc39a5 Plekhg2 mmu-miR-673-3p mmu-miR-128-2-5p Nkx2-2 Adh1 Mir1895 Mir3104 Kbtbd12 mmu-miR-679-3p Dcaf8 Actc1 Arrb2 Ugt1a7c Cnot2 mmu-miR-6540-5p Nat6 Cenpq Npas4 Or2f1 Dqx1 Hectd4 mmu-let-7d-5p Pcdh9
mmu-miR-1224-3p mmu-miR-411-5p mmu-miR-376b-5p Irgc Cd2bp2 Cldn4 Phc2 Camk2a Hdlbp Hnmt Adamts9 Plxna2 Gm1720 Pkd2 Dnajb5 mmu-miR-3067-5p Papola Dusp5 Secisbp2 mmu-miR-3075-3p Dmrtc1a Srebf2 Trp63 mmu-miR-204-3p mmu-miR-3104-5p
Zfp532 Emx2 Or2v2 Rorb Prpf31 Mir758 Mapkapk2 Mir5130 Mir6378 mmu-miR-135b-5p mmu-miR-3083-3p Ppp2r5d Onecut2 Rrh Trpv1 Fuca2 mmu-miR-219-1-3p mmu-miR-376a-5p mmu-miR-3066-5p Gpc3 Rab11b mmu-miR-144-3p Pitpnc1 mmu-miR-465a-3p Pld2
Tysnd1 Mir6338 mmu-miR-294-5p Cimip3 Zfp827 Gm5148 Vegfa Pdcd5 mmu-miR-698-5p Foxe3 Casp4 Nkx6-1 mmu-miR-191-3p Bloc1s1 Cblb mmu-miR-669a-3-3p Rack1 Mcc mmu-miR-543-5p Mir1907 Mir425 Ctsa Psd2 mmu-miR-487b-3p Fos
mmu-miR-5620-3p Mir153 Or52e4 Csmd3 mmu-miR-148b-3p mmu-miR-653-5p Actg1 Atp2a2 Grk6 Epc2 Whamm mmu-miR-667-3p D430036J16Rik mmu-miR-425-3p Or2a57 Pikfyve Cpn2 Plin4 Ugt1a10 Tbx15 Hs3st3a1 Appl1 Uckl1os Trim3 A830009L08Rik
mmu-miR-667-5p Dancr Npr3 mmu-miR-216a-3p mmu-let-7e-5p mmu-miR-5622-3p Mir195a mmu-miR-216b-5p Itgb1bp2 Abcc5 Prss36 Abl1 Spata32 mmu-miR-101b-3p Lmo4 Dhx30 mmu-miR-1894-5p Mir6391 mmu-miR-3075-5p 2310002D06Rik Neil1 Matr3 Tle3 Mir5116 mmu-miR-669k-5p
Mir6389 Porcn C4b Rmrp Mir688 mmu-miR-300-5p Or52e2 mmu-miR-144-5p Il27 mmu-miR-669k-3p Bpifa1 Speg Rhoa Dnm3os mmu-miR-3087-3p Ube2h Wiz Gcat Eif2b1 mmu-miR-344g-5p mmu-miR-204-5p mmu-miR-192-3p Mir3966 mmu-miR-29b-3p Kcne4
Atf6b mmu-let-7a-5p mmu-let-7e-3p Mir6394 Rps27rt Fam53c Nrp2 Teddm3 Lcp2 mmu-miR-15b-5p Cend1 Elf1 mmu-miR-376b-3p ORF61 Dsc3 Grk1 mmu-miR-129-1-3p Chd4 Sh3kbp1 mmu-miR-323-3p mmu-miR-467c-5p mmu-miR-485-5p mmu-miR-653-3p Dexi mmu-miR-1930-5p
Amdhd2 Pirb Ankrd39 mmu-miR-34b-5p mmu-miR-384-3p Usp19 mmu-miR-298-3p Samd14 Snord61 Rdh5 Thumpd2 Mansc1 Mir1a-2 Mb D230030E09Rik P2rx1 Megf8 Mir22hg Mir3473a Ccdc86 Mutyh Znhit2 mmu-miR-1a-3p mmu-miR-698-3p mmu-miR-668-3p
Utrn Slc4a3 Bmp10 H1f0 Fam13b Apom Cul9 Myrf Ugt1a9 mmu-miR-21a-5p mmu-miR-3082-5p Fam98a mmu-miR-489-3p mmu-miR-181a-5p mmu-miR-467a-5p Or13c7 mmu-miR-1934-3p Samtor Mbnl1 mmu-miR-466i-5p mmu-miR-32-3p Rps25 Six5 Tent4a Krt8
9830166K06Rik mmu-miR-216b-3p mmu-miR-466b-3p mmu-miR-293-3p Dcaf17 Myod1 Mir6364 Mir3100 mmu-miR-465b-5p mmu-miR-3069-3p Zfp644 mmu-miR-30a-3p Kif16b Ptms Mir759 4930487H11Rik BC057079 Mir1960 Ap1g2 mmu-miR-5625-5p Rbm18 mmu-miR-539-5p mmu-miR-298-5p mmu-miR-181b-2-3p Fam217b
mmu-miR-344g-3p mmu-miR-3082-3p 1810010H24Rik Mir467h Faxc Lrig1 Hspg2 Pcdha10 Fbxo46 Lmbr1l Wfikkn2 Rps6ka1 Pcdha9 C4a Prkcsh Mir3961 Hsd17b1 Tmem95 Mir6375 mmu-miR-669d-5p mmu-miR-3471 Napa Mir6363 mmu-miR-3572-3p Pdgfa
Hspa13 mmu-miR-3572-5p Cldn10 Mir6368 mmu-miR-302b-3p Camkv Kl mmu-miR-31-3p mmu-miR-291b-3p Barx2 Filip1l mmu-miR-153-5p Fbrs Mir3960 mmu-miR-494-5p mmu-miR-3093-3p mmu-miR-188-5p Retn Egr1 mmu-miR-758-3p Fosl1 D130043K22Rik Ccn2 Mir3473b Fgfr1op2
mmu-miR-3107-3p mmu-miR-382-3p mmu-miR-3093-5p Mir682 mmu-miR-135b-3p mmu-miR-376c-5p Nr2f6 Irag1 Calml3 Nptx2 Acta1 Emd mmu-miR-99b-5p mmu-miR-1894-3p mmu-miR-466i-3p mmu-miR-297a-5p Nkx2-5 Gpr183 Lncbate1 mmu-miR-489-5p mmu-miR-875-3p Yy1 Mir453 Sertad4 Hsp90ab1
Tmem86b Il5 mmu-miR-302d-3p Rarb Plp2 Atf3 Lpp Rnf133 Neil2 Hoxd10 Sorbs1 Pdzph1 Atxn1l Mir679 Spag7 Mir497 Rian Tbpl2 mmu-miR-669d-2-3p Rmnd5b mmu-miR-3074-5p Hypk Fndc10 4930447A16Rik mmu-miR-875-5p
mmu-miR-487b-5p Gm12409 Gtpbp3 mmu-miR-5129-3p Epb41l2 mmu-miR-107-5p Or4p20 Mir329 Itga1 mmu-let-7f-1-3p mmu-miR-302d-5p Igip Frem3 E130310I04Rik Smarcd2 mmu-miR-196b-5p Lcat Ppp2r3a Mir135b Mir6407 Ccrl2 mmu-miR-1930-3p Gm20063 Ccl2 Mir6341
Zbtb42 mmu-miR-146b-5p Farp1 Pfkfb3 Dennd2b Rps27 mmu-miR-490-5p Rcn2 Pcdha4b Mir196b mmu-miR-344-5p Mrpl16 Nr2f2 Gm9899 Vwa3a Srek1 Mir5124b Mir6380 C1ql4 Erbb3 Dusp21 Fmn2 Eif2a Cyb561d1 Mustn1
Mir3074-2 Prkdc Mir3962 mmu-miR-181b-5p Gm4278 mmu-miR-673-5p Hnrnpl Pcdha4 Nkx2-1 mmu-miR-495-3p mmu-miR-133a-3p mmu-miR-134-3p Efemp2 H1f5 Mir411 Zbtb18 mmu-miR-21a-3p Hoxa7 mmu-miR-1948-3p Ubald1 Taf5 Glipr1 Mir380 Arfgap2 Egfl8
AI846148 mmu-miR-194-5p Tpm1 Gm15417 Spty2d1 Mtch1 mmu-miR-16-2-3p mmu-miR-195a-5p Zswim6 Chdh Slc6a2 Mir6401 Nkx3-1 Fchsd1 Myrfl mmu-miR-3077-3p Kcnj2 Ptgs2 Npas2 LOC100861870 Gga1 1700067G17Rik mmu-miR-3099-5p Mir681 Fgfr3
Fgb Creb3 Zfp423 1700108J01Rik Ppp1r10 Csrp1 Vcl H2al1m Zfp467 mmu-miR-134-5p mmu-miR-155-5p Mvp Mir706 mmu-miR-194-2-3p H2ac20 mmu-miR-3099-3p Lgi1 Ptges3l Bmp15 mmu-miR-344h-3p mmu-miR-128-3p Mrtfa Or2b6 Pogz Ppia
Hopx Dbc1 Mir873b Rnaseh2b Vwa7 Smoc1
